# regulation of supramolecular fiber organization

Organism: Homo sapiens
Source: Gene Ontology annotations
Aspect: biological process
Further genes annotated only to more specific terms: 354
Evidence codes: IEA electronic annotation; TAS traceable author statement

Any process that modulates the frequency, rate or extent of supramolecular fiber organization.

Genes annotated directly (2):
- PARK7 (Parkinsonism associated deglycase): involved in, TAS (has input SNCA) PMID:23626584
- HSPA8 (heat shock protein family A (Hsp70) member 8): involved in, IEA

Identifier: GO:1902903
Parent terms: is a regulation of cellular component organization
Regulates: regulates supramolecular fiber organization
Child terms with annotated genes: regulation of microtubule polymerization (61); regulation of microtubule depolymerization (31); regulation of myosin II filament organization (1); regulation of sarcomere organization (8); regulation of actin filament organization (245); negative regulation of supramolecular fiber organization (141); positive regulation of supramolecular fiber organization (161); regulation of cardiac myofibril assembly (1); regulation of amyloid fibril formation (19)
